# MXI1 (MAX interactor 1, dimerization protein)

Organism: Homo sapiens
Source: TFLink, small-scale evidence

Targets (2):
- MYC (MYC proto-oncogene, bHLH transcription factor): chromatin immunoprecipitation assay, inferred by curator [ReMap, TRRUST]; PMID 29087512, 29126285, 8838813
- MYCN (MYCN proto-oncogene, bHLH transcription factor): chromatin immunoprecipitation assay, inferred by curator [ReMap, TRRUST]; PMID 29126285, 15382088, 29087512, 24403858
